Organism: Homo sapiens
Source: Enrichr library Orphanet Augmented 2021
Set type: genes associated with a disease
Resource: http://www.orphadata.org/

Genes (101):
- ADCY1 (adenylate cyclase 1)
- ADCY8 (adenylate cyclase 8)
- ADCYAP1R1 (ADCYAP receptor type I)
- ADGRA1 (adhesion G protein-coupled receptor A1)
- ADGRB3 (adhesion G protein-coupled receptor B3)
- AMER2 (APC membrane recruitment protein 2)
- ANK2 (ankyrin 2)
- APLP1 (amyloid beta precursor like protein 1)
- ARNT2 (aryl hydrocarbon receptor nuclear translocator 2)
- ASCL1 (achaete-scute family bHLH transcription factor 1)
- ASTN1 (astrotactin 1)
- ATP1A2 (ATPase Na+/K+ transporting subunit alpha 2)
- ATP2B2 (ATPase plasma membrane Ca2+ transporting 2)
- ATRNL1 (attractin like 1)
- BRINP2 (BMP/retinoic acid inducible neural specific 2)
- C11orf87 (chromosome 11 open reading frame 87)
- C14orf132 (chromosome 14 open reading frame 132)
- CACNG7 (calcium voltage-gated channel auxiliary subunit gamma 7)
- CADM2 (cell adhesion molecule 2)
- CERS1 (ceramide synthase 1)
- CLVS2 (clavesin 2)
- CNTFR (ciliary neurotrophic factor receptor)
- CNTN2 (contactin 2)
- CSRNP3 (cysteine and serine rich nuclear protein 3)
- CTNND2 (catenin delta 2)
- DCLK1 (doublecortin like kinase 1)
- DPYSL5 (dihydropyrimidinase like 5)
- DTNA (dystrobrevin alpha)
- EFNB3 (ephrin B3)
- EFR3B (EFR3 homolog B)
- ELAVL3 (ELAV like RNA binding protein 3)
- ELOVL2 (ELOVL fatty acid elongase 2)
- FABP7 (fatty acid binding protein 7)
- FAM171B (family with sequence similarity 171 member B)
- FMN2 (formin 2)
- GAP43 (growth associated protein 43)
- GDF1 (growth differentiation factor 1)
- GFRA1 (GDNF family receptor alpha 1)
- GPM6B (glycoprotein M6B)
- GRIA1 (glutamate ionotropic receptor AMPA type subunit 1)
- GRIA2 (glutamate ionotropic receptor AMPA type subunit 2)
- GRID2 (glutamate ionotropic receptor delta type subunit 2)
- KCNC1 (potassium voltage-gated channel subfamily C member 1)
- KIF1A (kinesin family member 1A)
- KIF1B (kinesin family member 1B)
- LINGO1 (leucine rich repeat and Ig domain containing 1)
- LRFN5 (leucine rich repeat and fibronectin type III domain containing 5)
- LRP1B (LDL receptor related protein 1B)
- LRRC3B (leucine rich repeat containing 3B)
- LRRTM3 (leucine rich repeat transmembrane neuronal 3)
- MAB21L1 (mab-21 like 1)
- MAP1B (microtubule associated protein 1B)
- MAP2 (microtubule associated protein 2)
- MAPT (microtubule associated protein tau)
- MEGF10 (multiple EGF like domains 10)
- MMP16 (matrix metallopeptidase 16)
- NCAN (neurocan)
- NDRG4 (NDRG family member 4)
- NKAIN1 (sodium/potassium transporting ATPase interacting 1)
- NLGN1 (neuroligin 1)
- NOVA1 (NOVA alternative splicing regulator 1)
- NPAS3 (neuronal PAS domain protein 3)
- NXPH1 (neurexophilin 1)
- OPCML (opioid binding protein/cell adhesion molecule like)
- PCDH10 (protocadherin 10)
- PCDH19 (protocadherin 19)
- PCDH8 (protocadherin 8)
- PCDHA6 (protocadherin alpha 6)
- PCDHGC4 (protocadherin gamma subfamily C, 4)
- PLP1 (proteolipid protein 1)
- PLPPR5 (phospholipid phosphatase related 5)
- POU3F2 (POU class 3 homeobox 2)
- POU3F3 (POU class 3 homeobox 3)
- PSD2 (pleckstrin and Sec7 domain containing 2)
- PTN (pleiotrophin)
- PURG (purine rich element binding protein G)
- REEP2 (receptor accessory protein 2)
- RFX4 (regulatory factor X4)
- RGS8 (regulator of G protein signaling 8)
- RND2 (Rho family GTPase 2)
- SCRT1 (scratch family transcriptional repressor 1)
- SLC35F1 (solute carrier family 35 member F1)
- SLC6A1 (solute carrier family 6 member 1)
- SLITRK1 (SLIT and NTRK like family member 1)
- SLITRK3 (SLIT and NTRK like family member 3)
- SOX1 (SRY-box transcription factor 1)
- STMN2 (stathmin 2)
- STMN4 (stathmin 4)
- SYT1 (synaptotagmin 1)
- TAFA5 (TAFA chemokine like family member 5)
- TCEAL7 (transcription elongation factor A like 7)
- TMEFF2 (transmembrane protein with EGF like and two follistatin like domains 2)
- TMEM59L (transmembrane protein 59 like)
- TRIL (TLR4 interactor with leucine rich repeats)
- TUBB2B (tubulin beta 2B class IIb)
- ZDHHC22 (zDHHC palmitoyltransferase 22)
- ZFHX4 (zinc finger homeobox 4)
- ZIC1 (Zic family zinc finger 1)
- ZIC4 (Zic family zinc finger 4)
- ZNF423 (zinc finger protein 423)
- ZNF536 (zinc finger protein 536)

Gene set: Isolated oxycephaly ORPHA:63440
